Transcription factor: TBX18 (T-box transcription factor 18)
Species: Homo sapiens
Database: ChEA3 tissue library, lung
Content: genes co-expressed with the factor in samples of this tissue

Co-expressed genes (299):
MYO1E, MID1, ABCC2, CYB5B, EHBP1, NRCAM, AKR1C2, RP11-357E16.1, CNTN1, SLC23A2, PDE8A, DNM1, ABCC3, GABRB3, CNTNAP3, CNTNAP3P2, BP-21264C1.1, NCOA3, SRC, PDE4D, PRYP3, MAP7, ZNF507, PAPPA, SLCO1B3,
SLC7A11, MTUS1, RP11-757O6.6, NPY4R, ST6GAL2, AMIGO2, AC073109.2, JAKMIP3, FBXO17, AKR1B10, SLC35B4, RP11-385D13.1, RHPN2, FADS1, CNNM1, GLIS3, NRG1, ARHGEF28, RP11-496I2.5, BMS1P22, GCNT3, LGR4, PARD3, AKR1C3, KIAA0319,
RP11-241F15.1, KYNU, HAVCR1, C5, CSGALNACT1, PON2, MTCL1, NPY4R2, CH17-296N19.1, SNX18P12, IGF1R, DUXAP9, IFNE, RAD50, ALDH1A1, PDLIM5, GPR135, AKR1C1, AGFG1, CNTNAP3B, NANOGP6, AC004022.8, TBC1D8, DNAJC22, SNX18P13,
HHIPL2, IGFL1P1, RP5-862P8.2, AL589743.1, ANKRD18A, ASIC3, ACACA, CTD-2146O16.1, AOPEP, PDZD8, SLC22A5, RP11-426K3.1, PDE10A, LDHAL6B, SNX18P3, ANXA4, SLCO1C1, RBM17P2, EYA4, LGSN, C2orf72, CA12, ADAMTS10, RP11-367O10.1, CDY5P,
CDY9P, RP11-470B22.1, ZNF658B, WDR72, LPGAT1, NQO1, THSD4, CYP24A1, ABCC1, SCARB1, KIFC3, URI1, INTS2, DOCK5, CPLX2, ANKRD18B, SEMA4G, ATP8A2P1, NDUFB4P2, HEATR5A, MARCKSL1P1, GGT1, AADACP1, FBXO22, IGF2BP1,
RP11-241F15.10, FBXW10B, OR13H1, NBEA, KRT81, NPIPB9, TAS2R3, OR11K1P, AHNAK2, GEN1, LHX4, ARSL, AP4E1, PGD, CTD-2571E19.3, OR13K1P, TRPC1, TRIM16, KCTD15, NBPF22P, SNORC, GABRA5, AC112229.1, RP11-219A15.1, EID3,
ATP2A2, BCO1, PHKA1, LRP8, OR11H3P, THSD7A, HNF1A, HERC2P2, PRYP1, HKDC1, RBM17P3, TM4SF20, SLCO1B1, GRAMD1A, RP5-1049G16.4, NDUFS5P1, IDE, SF3A3P1, SNX18P7, SLC45A4, AC007742.3, ELOCP26, ANKRD27, ECT2, SMC6,
TCEA1P3, PDE3A, RP11-64D22.5, TRIM16L, KCTD9P1, UBA2, SNX18P1Y, FSBP, GLI1, PROB1, FADS2, RSPO3, RP11-274J7.3, VMP1, UGDH, NTRK3, OR1AA1P, ACLY, SLC23A1, RP11-294C11.9, ICE2, RP11-545J16.1, EGLN1, ACBD5, CDC25B,
TAS2R50, AKR1E2, ASPH, MED28P6, PAQR5, B4GALNT1, DCBLD2, AIFM2, STEAP2, RP11-125O5.2, TASOR2, TSKU, AGGF1P2, CTD-2104P17.1, PCDHAC2, NFAT5, AC018463.4, TAS2R19, CPEB2, SLC22A3, AKR1C4, RP3-406A7.5, MAPK6, SPATA20, GPX2,
TAS2R20, SNAP25, SCAND3P1, VN1R53P, ZNF280A, SNX18P10, MCU, FGD6, GOLGA8T, TUBGCP5, MAP2K6, ANXA13, NEK4P2, RALGAPA1P1, RP11-294C11.11, SCD, NIPA1, SLC39A14, TNFRSF1A, RP3-407E4.4, MAFG, TCP11L1, HERC2, RCCD1, ANKRD20A5P,
SMG1P5, RP11-356M20.1, LINC00328-2P, EIF3FP1, PON3, HSPA9, RAB10, IGSF11, MBTPS2, DNA2, ABTB3, G6PD, HACD3, RIMKLB, DUSP4, KIAA1549, LIG3, TRPM7, SLFNL1, IBTK, ANKRD30A, PON1, GABRE, TICRR, RP11-343C2.10,
PIGCP1, SGK2, FLVCR1, DNAJC12, PLD1, GSR, TKT, HTR1D, MEGF8, DMXL2, PLA2G4A, RP11-392E22.9, FYTTD1P1, DNHD1, EDA2R, GAPDHP16, FAM81A, PIGO, RP11-501C14.7, CASTOR3P, CTD-2010I16.1, ATP2B1, MTFR1, ZNF146
